GO term: trans-Golgi network transport vesicle
Species: Sus scrofa
Database: Gene Ontology annotations
Description: A vesicle that mediates transport between the trans-Golgi network and other parts of the cell.
Identifier: GO:0030140
Synonyms: TGN transport vesicle; trans-Golgi network constitutive secretory pathway transport vesicle
Parent terms: is a Golgi-associated vesicle; is a transport vesicle; is a clathrin-coated vesicle
Child terms with annotated genes: trans-Golgi network transport vesicle membrane (18)
Aspect: cellular component
Evidence codes: IBA biological aspect of ancestor; IEA electronic annotation

Genes annotated directly (2):
- RAB8A (RAB8A, member RAS oncogene family): is active in, IBA | located in, IEA
- GOPC (golgi associated PDZ and coiled-coil motif containing): is active in, IBA | located in, IEA

Genes annotated directly: is active in, IBA (5):
- A0A5G2QCF0
- RAB12 (RAB12, member RAS oncogene family)
- RAB13 (RAB13, member RAS oncogene family)
- RAB26 (RAB26, member RAS oncogene family)
- RAB8B (RAB8B, member RAS oncogene family)

Genes annotated directly: located in, IEA (5):
CLRN1, FURIN, IGF2R, RAB27B, SLC2A4

Further genes annotated to more specific terms (18):
- SLC18A3 (solute carrier family 18 member A3)
- AP1S1 (adaptor related protein complex 1 subunit sigma 1)
- AP4B1 (adaptor related protein complex 4 subunit beta 1)
- AP2B1 (adaptor related protein complex 2 subunit beta 1)
- AP1M2 (adaptor related protein complex 1 subunit mu 2)
- CLTA (clathrin light chain A)
- SYNRG (synergin gamma)
- AP1G2 (adaptor related protein complex 1 subunit gamma 2)
- CLTC (clathrin heavy chain)
- CLBA1 (clathrin binding box of aftiphilin containing 1)
- AP1G1 (adaptor related protein complex 1 subunit gamma 1)
- AP1S3 (adaptor related protein complex 1 subunit sigma 3)
- AP1M1 (adaptor related protein complex 1 subunit mu 1)
- AFTPH (aftiphilin)
- AP1B1 (adaptor related protein complex 1 subunit beta 1)
- AP1S2 (adaptor related protein complex 1 subunit sigma 2)
- RASSF9 (Ras association domain family member 9)
- CLTB (clathrin light chain B)
